# protein K33-linked deubiquitination

Organism: Macaca mulatta
Source: Gene Ontology annotations
Aspect: biological process
Evidence codes: IEA electronic annotation

A protein deubiquitination process in which a K33-linked ubiquitin chain, i.e. a polymer of ubiquitin formed by linkages between lysine residues at position 33 of the ubiquitin monomers, is removed from a protein.

Genes annotated directly: involved in, IEA (4):
ZRANB1, USP38, OTUD6A, YOD1

Identifier: GO:1990168
Parent terms: is a protein deubiquitination
